# RNA modification

Organism: Aspergillus nidulans FGSC A4
Source: Gene Ontology annotations
Aspect: biological process
Evidence codes: IEA electronic annotation

The covalent alteration of one or more nucleotides within an RNA molecule to produce an RNA molecule with a sequence that differs from that coded genetically.

Genes annotated directly: involved in, IEA (7):
ANIA_00984, ANIA_03170, cbf5, ANIA_06165, ANIA_10936, ANIA_00141, ANIA_00072

Further genes annotated to more specific terms (85):
- abd1 (mRNA (guanine-N7)-methyltransferase)
- ANIA_00114 (tRNA lysidine(34) synthetase)
- ANIA_00130 (tRNA(Phe) (4-demethylwyosine(37)-C(7)) aminocarboxypropyltransferase)
- ANIA_00191 (Elongator subunit ELP4)
- ANIA_00247 (ribosome biosynthesis protein KRE33)
- ANIA_00450 (putative PP-loop ATPase superfamily protein)
- ANIA_00502 (flavodoxin and radical SAM domain protein)
- ANIA_00625 (rRNA (cytosine-C5-)-methyltransferase RCM1)
- ANIA_00695 (uncharacterized protein)
- ANIA_00728 (RNA-binding snoRNP assembly protein NAF1)
- ANIA_00745 (rRNA 2'-O-methyltransferase fibrillarin family protein)
- ANIA_00757 (tRNA (cytosine-C5-)-methyltransferase)
- ANIA_00804 (tRNA guanylyltransferase)
- ANIA_00956 (tRNA-dihydrouridine synthase family protein)
- ANIA_01319 (uncharacterized protein)
- ANIA_01495 (putative small nuclear ribonucleoprotein SmG)
- ANIA_01751 (tRNA methyltransferase TRM7)
- ANIA_01802 (mRNA splicing protein SMD2)
- ANIA_01957 (TrmH family RNA methyltransferase)
- ANIA_02007 (putative small nuclear ribonucleoprotein SmD3)
- ANIA_02294 (Elongator subunit ELP3)
- ANIA_02451 (queuosine 5'-phosphate N-glycosylase/hydrolase)
- ANIA_02499 (putative RNA polymerase II Elongator complex associated protein Kti12)
- ANIA_02508 (cysteine desulfurase)
- ANIA_02759 (18S rRNA pseudouridine methyltransferase)
- ANIA_02967 (tRNA-dihydrouridine(20) synthase (NAD(+)))
- ANIA_03038 (rRNA 2'-O-methyltransferase fibrillarin-like protein)
- ANIA_03313 (dimethyladenosine transferase)
- ANIA_03603 (tRNA (adenine-N(1)-)-methyltransferase)
- ANIA_04093 (tRNA-specific adenosine deaminase)
- ANIA_04714 (tRNA threonylcarbamoyladenosine dehydratase)
- ANIA_04786 (uncharacterized protein)
- ANIA_04889 (THUMP domain-containing protein)
- ANIA_05119 (tRNA (carboxymethyluridine(34)-5-O)-methyltransferase)
- ANIA_05215 (tRNA (34-2'-O)-methyltransferase regulator RTT10)
- ANIA_05711 (ribosome biogenesis protein TSR3)
- ANIA_05738 (methionyl-tRNA formyltransferase)
- ANIA_05789 (18S rRNA methyltransferase BUD23)
- ANIA_05871 (25S rRNA (adenine645-N1)-methyltransferase)
- ANIA_06349 (tRNA methylation protein TRM732)
- ANIA_06522 (tRNA modification GTPase)
- ANIA_06577 (tRNA modification protein MTO1)
- ANIA_06604 (Elongator subunit IKI1)
- ANIA_06735 (mRNA splicing protein SME1)
- ANIA_07028 (uncharacterized protein)
- ANIA_07471 (pseudouridine-5'-phosphate glycosidase/carbohydrate kinase family protein)
- ANIA_07709 (tRNA A64-2'-O-ribosylphosphate transferase)
- ANIA_08073 (rRNA (cytosine-C5-)-methyltransferase NOP2)
- ANIA_08214 (tRNA-ribosyltransferase family protein)
- ANIA_08254 (snoRNP complex protein nop10)
- ANIA_08724 (WW domain binding protein 11)
- ANIA_08780 (uncharacterized protein)
- ANIA_08849 (25S rRNA (uracil2634-N3)-methyltransferase)
- ANIA_08867 (serine--tRNA ligase SES1)
- ANIA_09406 (tRNA (guanine26-N2)-dimethyltransferase)
- ANIA_10353 (putative serine--tRNA ligase DIA4)
- ANIA_10395 (sulfurtransferase)
- ANIA_10450 (tRNA (guanine-N2-)-methyltransferase)
- ANIA_10551 (Elongator subunit IKI3)
- ANIA_10712 (H/ACA ribonucleoprotein complex subunit GAR1/NAF1)
- ANIA_10721 (RNA methylation protein TRM112)
- ANIA_10771 (L-threonylcarbamoyladenylate synthase)
- ANIA_10832 (Elongator subunit ELP2)
- ANIA_10940 (uncharacterized protein)
- ANIA_10966 (small nuclear ribonucleoprotein F)
- cbr1
- cia1 (iron-sulfur cluster assembly protein CIA1)
- dph3 (CSL family zinc fnger-containing protein)
- dus3 (tRNA dihydrouridine synthase DUS3)
- kae1 (tRNA N6-adenosine threonylcarbamoyltransferase)
- nbp35 (Fe-S cluster-binding ATPase)
- ncs2
- nop58 (RNA-processing protein NOP58)
- ppm2
- sik1 (snoRNP complex protein NOP56)
- sitA (protein sitA)
- spb1 (rRNA methyltransferase spb1)
- trm10 (tRNA (guanine(9)-N(1))-methyltransferase)
- trm44 (tRNA (uracil) methyltransferase)
- trm5 (tRNA (guanine) methyltransferase)
- trm6 (tRNA 1-methyladenosine methyltransferase subunit GCD10)
- trm61 (tRNA 1-methyladenosine methyltransferase subunit GCD14)
- trm8 (tRNA (guanine46-N7)-methyltransferase)
- trm82 (putative tRNA methyltransferase)
- uba4

Identifier: GO:0009451
Parent terms: is a RNA metabolic process; is a macromolecule modification
Child terms with annotated genes: rRNA modification (25); RNA methylation (40); pseudouridine synthesis (14); tRNA modification (62); base conversion or substitution editing (1); mRNA modification (6); snRNA modification (7); mitochondrial RNA modification (4); RNA acetylation (1)
